Organism: Mus musculus
Source: Gene Ontology annotations
Aspect: biological process
Evidence codes: IBA biological aspect of ancestor; IDA direct assay; IEA electronic annotation; IGI genetic interaction; IMP mutant phenotype; ISO sequence orthology

Genes annotated directly (32):
- Bak1 (BCL2-antagonist/killer 1): acts upstream of or within, IGI with Bax PMID:15680329; IGI with Bcl2l11 (occurs in thymocyte; occurs in thymus) PMID:15967824 | involved in, IBA; IEA
- Lcn2 (lipocalin 2): acts upstream of or within, IDA PMID:16377569
- Bcl2l2 (BCL2-like 2): acts upstream of or within, IDA PMID:12115603 | involved in, IBA
- Mknk2 (MAP kinase-interacting serine/threonine kinase 2): acts upstream of or within, IGI with Mknk1 (occurs in fibroblast) PMID:17903173; IMP (occurs in fibroblast) PMID:17903173
- Gsk3a (glycogen synthase kinase 3 alpha): involved in, IDA PMID:16543145; IEA
- Bad (BCL2-associated agonist of cell death): acts upstream of or within, IDA PMID:12115603; IGI with Foxo3 PMID:12431371; IDA PMID:12944463; IMP (occurs in pro-B cell) PMID:14967141
- Igf1 (insulin-like growth factor 1): acts upstream of or within, IDA PMID:12431371
- Il1b (interleukin 1 beta): acts upstream of or within, IMP (occurs in oocyte) PMID:11536012
- Foxo3 (forkhead box O3): acts upstream of or within, IGI with Bad PMID:12431371
- Clca3a2 (chloride channel accessory 3A2): acts upstream of or within, IDA PMID:11483609
- Bcl2l1 (BCL2-like 1): acts upstream of or within, IMP PMID:12115603 | involved in, IBA; IEA
- Bag3 (BCL2-associated athanogene 3): acts upstream of or within, IDA PMID:11527400
- Il3 (interleukin 3): acts upstream of or within, IDA PMID:11527400; IDA PMID:12124386; IDA PMID:12944463; IDA (occurs in pro-B cell) PMID:14967141; 2 more
- Gsk3b (glycogen synthase kinase 3 beta): involved in, IDA PMID:16543145; IEA
- Bcl2 (B cell leukemia/lymphoma 2): acts upstream of or within, IGI with Itm2b PMID:12082633 | involved in, IBA; IEA
- Il2 (interleukin 2): acts upstream of or within, IDA PMID:12082633
- Bax (BCL2-associated X protein): acts upstream of or within, IGI with Bak1 PMID:15680329; IGI with Bcl2l11 (occurs in thymocyte; occurs in thymus) PMID:15967824 | involved in, IBA; IEA
- Il1a (interleukin 1 alpha): acts upstream of or within, IMP (occurs in oocyte) PMID:11536012
- Bcl2l11 (BCL2 like 11): acts upstream of or within, IGI with Bak1 (occurs in thymocyte; occurs in thymus) PMID:15967824; IGI with Bax (occurs in thymocyte; occurs in thymus) PMID:15967824; IMP (occurs in thymocyte; occurs in thymus) PMID:15967824
- Itgav (integrin alpha V): involved in, IDA PMID:15591537
- Erbb3 (erb-b2 receptor tyrosine kinase 3): involved in, IEA; ISO
- Mknk1 (MAP kinase-interacting serine/threonine kinase 1): acts upstream of or within, IGI with Mknk2 (occurs in fibroblast) PMID:17903173; IMP (occurs in fibroblast) PMID:17903173
- Eya2 (EYA transcriptional coactivator and phosphatase 2): acts upstream of or within, IDA PMID:11700312
- Mcl1 (myeloid cell leukemia sequence 1): involved in, IMP PMID:16543145; IBA; IEA; ISO
- Itm2b (integral membrane protein 2B): acts upstream of or within, IDA PMID:12082633; IGI with Bcl2 PMID:12082633
- Moap1 (modulator of apoptosis 1): involved in, IEA; ISO
- Fas (Fas cell surface death receptor): acts upstream of or within, IMP PMID:13679421
- Il4 (interleukin 4): acts upstream of or within, IDA PMID:12115603
- Fadd (Fas associated via death domain): acts upstream of or within, IMP PMID:13679421
- Casp2 (caspase 2): acts upstream of or within, IMP (occurs in oocyte) PMID:11536012 | involved in, IBA
- Ngf (nerve growth factor): acts upstream of or within, IDA PMID:14623868
- Kitl (kit ligand): acts upstream of or within, IDA (occurs in mast cell; occurs in bone marrow) PMID:15039234

Genes annotated directly: involved in, IBA (4):
Bcl2l10, Bcl2a1d, Bok, Bcl2a1a

GO term: extrinsic apoptotic signaling pathway in absence of ligand
The series of molecular signals in which a signal is conveyed from the cell surface to trigger the apoptotic death of a cell. The pathway starts with withdrawal of a ligand from a cell surface receptor, and ends when the execution phase of apoptosis is triggered.
Identifier: GO:0097192
Synonyms: extrinsic apoptotic signalling pathway in absence of ligand
Parent terms: is a signal transduction in absence of ligand; is a extrinsic apoptotic signaling pathway
